Nfib (nuclear factor I/B)
Mus musculus, TransmiR v3, ChIP-seq

Level 1: binding at a predicted promoter (306):
mmu-mir-466f-1, mmu-mir-466o, mmu-mir-101c, mmu-mir-6940, mmu-mir-713, mmu-mir-6978, mmu-mir-466f-2, mmu-mir-1953, mmu-mir-1901, mmu-mir-29b-1, mmu-mir-7662, mmu-mir-466b-2, mmu-mir-669a-1, mmu-mir-466d, mmu-mir-7054, mmu-mir-299b, mmu-mir-669a-10, mmu-mir-12197, mmu-mir-7040, mmu-mir-543, mmu-let-7a-2, mmu-mir-1932, mmu-mir-669i, mmu-mir-3074-1, mmu-mir-6996,
mmu-mir-297a-4, mmu-mir-6914, mmu-mir-7b, mmu-mir-598, mmu-mir-466p, mmu-mir-505, mmu-mir-7018, mmu-mir-345, mmu-mir-6921, mmu-mir-297a-3, mmu-mir-1197, mmu-mir-12193, mmu-mir-1966, mmu-mir-467c, mmu-mir-6911, mmu-mir-6349, mmu-mir-5119, mmu-mir-297c, mmu-mir-151, mmu-mir-669b, mmu-mir-6369, mmu-mir-7653, mmu-mir-342, mmu-mir-7043, mmu-mir-5125,
mmu-mir-224, mmu-mir-3079, mmu-mir-1902, mmu-mir-669a-8, mmu-mir-1970c, mmu-mir-143, mmu-mir-466b-1, mmu-mir-708, mmu-mir-100, mmu-mir-669p-1, mmu-mir-101a, mmu-mir-9-2, mmu-mir-669a-4, mmu-mir-7227, mmu-mir-7004, mmu-mir-467a-8, mmu-mir-7213, mmu-mir-6912, mmu-mir-466b-6, mmu-mir-1956, mmu-let-7c-1, mmu-mir-7065, mmu-mir-12185, mmu-mir-467b, mmu-mir-6920,
mmu-mir-669h, mmu-mir-3105, mmu-mir-7055, mmu-mir-466f-3, mmu-mir-338, mmu-mir-669j, mmu-mir-3063, mmu-mir-7093, mmu-mir-12203, mmu-mir-669a-5, mmu-mir-669e, mmu-mir-7080, mmu-mir-669c, mmu-mir-30a, mmu-mir-467a-1, mmu-mir-669a-9, mmu-mir-3086, mmu-mir-5135, mmu-mir-6919, mmu-mir-466b-5, mmu-mir-466b-4, mmu-mir-6386, mmu-mir-466c-2, mmu-mir-669a-12, mmu-mir-5627,
mmu-mir-1946b, mmu-mir-7057, mmu-mir-6972, mmu-mir-669m-2, mmu-mir-1894, mmu-mir-297b, mmu-mir-669p-2, mmu-mir-467d, mmu-mir-12186, mmu-mir-1941, mmu-mir-6399, mmu-mir-5620, mmu-mir-24-1, mmu-mir-139, mmu-mir-7077, mmu-mir-6953, mmu-mir-762, mmu-mir-7068, mmu-mir-8120, mmu-mir-466a, mmu-mir-21c, mmu-mir-494, mmu-mir-12201, mmu-mir-718, mmu-mir-7654,
mmu-mir-8102, mmu-mir-466e, mmu-mir-1945, mmu-mir-701, mmu-mir-669a-11, mmu-mir-6402, mmu-mir-7226, mmu-mir-12180, mmu-mir-6926, mmu-mir-3083b, mmu-mir-497b, mmu-mir-12183, mmu-mir-6374, mmu-mir-1271, mmu-mir-466n, mmu-mir-687, mmu-mir-12187, mmu-mir-688, mmu-mir-5098, mmu-mir-1905, mmu-mir-467a-2, mmu-mir-7678, mmu-mir-3058, mmu-mir-219a-1, mmu-mir-695,
mmu-mir-21a, mmu-mir-6952, mmu-mir-669k, mmu-mir-7022, mmu-mir-5615-1, mmu-mir-711, mmu-mir-7030, mmu-mir-669a-2, mmu-mir-669o, mmu-mir-6343, mmu-mir-7214, mmu-mir-8105, mmu-mir-6922, mmu-mir-466l, mmu-mir-12191, mmu-mir-7085, mmu-mir-7220, mmu-mir-125b-2, mmu-mir-669f, mmu-mir-467e, mmu-mir-758, mmu-mir-7681, mmu-mir-28c, mmu-mir-23b, mmu-mir-5126,
mmu-mir-329, mmu-mir-297a-2, mmu-mir-3112, mmu-mir-380, mmu-mir-3104, mmu-mir-3089, mmu-mir-8091, mmu-mir-7078, mmu-mir-425, mmu-mir-7659, mmu-mir-467a-6, mmu-mir-6346, mmu-mir-323, mmu-let-7g, mmu-mir-12194, mmu-mir-12195, mmu-mir-5132, mmu-mir-7008, mmu-mir-8113, mmu-mir-6394, mmu-mir-149, mmu-mir-7032, mmu-mir-12188, mmu-mir-29a, mmu-mir-669l,
mmu-mir-7231, mmu-mir-679, mmu-mir-7685, mmu-mir-204, mmu-mir-7031, mmu-mir-7059, mmu-mir-669a-3, mmu-mir-7684, mmu-mir-1231, mmu-mir-452, mmu-mir-7091, mmu-mir-7025, mmu-mir-669d-2, mmu-mir-6910, mmu-mir-130c, mmu-mir-7005, mmu-mir-6991, mmu-mir-191, mmu-mir-7687, mmu-mir-135b, mmu-mir-12192, mmu-mir-6982, mmu-mir-1970b, mmu-mir-7671, mmu-mir-12202,
mmu-mir-6976, mmu-mir-8107, mmu-mir-7677, mmu-mir-9768, mmu-mir-6990, mmu-mir-1193, mmu-mir-8096, mmu-mir-138-2, mmu-mir-466b-7, mmu-mir-99a, mmu-mir-5136, mmu-mir-467a-7, mmu-mir-7012, mmu-mir-484, mmu-mir-145a, mmu-mir-12206, mmu-mir-467a-4, mmu-mir-3064, mmu-mir-135a-1, mmu-mir-466m, mmu-mir-1930, mmu-mir-30e, mmu-mir-6925, mmu-mir-7011, mmu-mir-6899,
mmu-mir-199a-2, mmu-mir-3075, mmu-mir-6539, mmu-mir-3099, mmu-mir-6769b, mmu-mir-669g, mmu-mir-7658, mmu-mir-6927, mmu-mir-6948, mmu-mir-6370, mmu-mir-1903, mmu-mir-5100, mmu-mir-27b, mmu-mir-6915, mmu-mir-5106, mmu-mir-467a-3, mmu-mir-8119, mmu-mir-669m-1, mmu-mir-7088, mmu-mir-6347, mmu-mir-467a-5, mmu-mir-8111, mmu-mir-666, mmu-mir-669a-7, mmu-mir-3108,
mmu-mir-466g, mmu-mir-466b-8, mmu-mir-7067, mmu-mir-6385, mmu-mir-6935, mmu-mir-7045, mmu-mir-7029, mmu-mir-467a-10, mmu-mir-6939, mmu-mir-6546, mmu-mir-3473c, mmu-mir-466b-3, mmu-mir-6236, mmu-mir-5104b, mmu-mir-674, mmu-mir-467a-9, mmu-mir-6974, mmu-mir-1907, mmu-mir-466c-3, mmu-mir-669d, mmu-mir-802, mmu-mir-6417, mmu-mir-30c-1, mmu-mir-125b-1, mmu-mir-669a-6,
mmu-mir-28a, mmu-mir-3067, mmu-mir-214, mmu-mir-7061, mmu-mir-466c-1, mmu-mir-466h

Level 2: binding at a promoter supported by high-throughput data (400):
mmu-mir-362 mmu-mir-7038 mmu-mir-101b mmu-mir-7000 mmu-mir-3569 mmu-mir-872 mmu-mir-5123 mmu-mir-103-2 mmu-mir-6959 mmu-mir-6987 mmu-mir-1843a mmu-mir-7006 mmu-mir-128-1 mmu-mir-6913 mmu-mir-6962 mmu-mir-6403 mmu-mir-6931 mmu-mir-6966 mmu-mir-155 mmu-mir-5124a mmu-mir-6943 mmu-mir-1249 mmu-mir-7034 mmu-mir-500 mmu-mir-7016
mmu-mir-7237 mmu-mir-16-2 mmu-mir-450a-1 mmu-mir-22 mmu-mir-1895 mmu-mir-5131 mmu-mir-3095 mmu-mir-6359 mmu-mir-6984 mmu-mir-3535 mmu-mir-1306 mmu-mir-7079 mmu-mir-106b mmu-mir-7a-1 mmu-mir-6934 mmu-mir-3077 mmu-mir-350 mmu-mir-3061 mmu-mir-686 mmu-mir-8118 mmu-mir-503 mmu-mir-7087 mmu-mir-320 mmu-mir-1962 mmu-mir-5619
mmu-mir-6988 mmu-mir-6929 mmu-mir-6930 mmu-mir-7236 mmu-mir-6335 mmu-mir-3073a mmu-mir-3068 mmu-mir-3066 mmu-mir-344b mmu-mir-6898 mmu-mir-678 mmu-mir-193a mmu-mir-7075 mmu-mir-1938 mmu-mir-7219 mmu-mir-30d mmu-let-7c-2 mmu-mir-709 mmu-mir-6968 mmu-mir-7673 mmu-mir-1843b mmu-mir-1898 mmu-mir-3087 mmu-mir-692-1 mmu-mir-1934
mmu-mir-5710 mmu-mir-1b mmu-mir-6916 mmu-mir-195a mmu-mir-3572 mmu-mir-6958 mmu-mir-3473g mmu-mir-1191a mmu-let-7b mmu-mir-3069 mmu-mir-6999 mmu-mir-3062 mmu-mir-301a mmu-mir-148a mmu-mir-7646 mmu-mir-3057 mmu-mir-378a mmu-mir-1839 mmu-mir-7665 mmu-mir-7656 mmu-mir-5625 mmu-mir-7042 mmu-let-7a-1 mmu-mir-7238 mmu-mir-2861
mmu-mir-6352 mmu-mir-344e mmu-mir-340 mmu-mir-190a mmu-mir-6902 mmu-mir-1942 mmu-mir-3097 mmu-mir-7212 mmu-mir-6955 mmu-mir-6407 mmu-mir-1951 mmu-mir-17 mmu-mir-1933 mmu-mir-3076 mmu-mir-5622 mmu-mir-1949 mmu-mir-761 mmu-mir-6963 mmu-mir-7036a mmu-mir-6960 mmu-mir-5113 mmu-mir-7089 mmu-mir-6957 mmu-mir-7667 mmu-mir-677
mmu-mir-6998 mmu-mir-6997 mmu-mir-29b-2 mmu-mir-185 mmu-mir-7650 mmu-mir-5101 mmu-mir-8093 mmu-mir-7235 mmu-mir-6903 mmu-mir-1943 mmu-mir-3473d mmu-mir-3960 mmu-mir-6986 mmu-mir-1958 mmu-mir-6901 mmu-mir-450b mmu-mir-7052 mmu-mir-6345 mmu-mir-7048 mmu-mir-7661 mmu-mir-7081 mmu-mir-8101 mmu-mir-344-1 mmu-mir-6977 mmu-mir-7049
mmu-mir-6418 mmu-mir-365-1 mmu-mir-7033 mmu-mir-3088 mmu-mir-7046 mmu-let-7d mmu-mir-3101 mmu-mir-7009 mmu-mir-16-1 mmu-mir-1927 mmu-mir-7064 mmu-mir-7070 mmu-mir-497a mmu-mir-375 mmu-mir-26b mmu-mir-7090 mmu-mir-6391 mmu-mir-542 mmu-mir-7021 mmu-mir-5114 mmu-mir-5709 mmu-mir-8100 mmu-mir-3094 mmu-mir-8112 mmu-mir-7013
mmu-mir-3473e mmu-mir-6994 mmu-mir-6400 mmu-mir-207 mmu-mir-6936 mmu-mir-8106 mmu-mir-7117 mmu-mir-6967-2 mmu-mir-146b mmu-mir-9769 mmu-mir-693 mmu-mir-694 mmu-mir-491 mmu-mir-140 mmu-mir-344d-2 mmu-mir-26a-2 mmu-mir-1931 mmu-mir-7115 mmu-mir-6896 mmu-mir-7672 mmu-mir-6967-1 mmu-mir-1929 mmu-mir-707 mmu-mir-8098 mmu-mir-7071
mmu-mir-7648 mmu-mir-705 mmu-mir-1291 mmu-mir-3098 mmu-mir-6956 mmu-mir-18a mmu-mir-34c mmu-mir-501 mmu-mir-148b mmu-mir-322 mmu-mir-5116 mmu-mir-7663 mmu-mir-7116 mmu-mir-6944 mmu-mir-3084-1 mmu-mir-6970 mmu-mir-7026 mmu-mir-130b mmu-mir-455 mmu-mir-6985 mmu-mir-8108 mmu-mir-1981 mmu-mir-450a-2 mmu-mir-343 mmu-mir-1893
mmu-mir-7074 mmu-mir-1967 mmu-mir-5623 mmu-let-7e mmu-mir-7069 mmu-mir-34b mmu-mir-3971 mmu-mir-6933 mmu-mir-6541 mmu-mir-15b mmu-mir-5130 mmu-mir-351 mmu-mir-6387 mmu-mir-8115 mmu-mir-3474 mmu-mir-7675 mmu-mir-574 mmu-mir-361 mmu-mir-8114 mmu-mir-7015 mmu-mir-15a mmu-mir-8097 mmu-mir-6942 mmu-mir-7655 mmu-mir-5618
mmu-mir-2139 mmu-mir-6909 mmu-mir-690 mmu-mir-3082 mmu-mir-7224 mmu-mir-7051 mmu-mir-7063 mmu-mir-344d-1 mmu-mir-7035 mmu-mir-7679 mmu-mir-5134 mmu-mir-1198 mmu-mir-1982 mmu-mir-7666 mmu-mir-6905 mmu-mir-6932 mmu-mir-93 mmu-mir-3103 mmu-mir-7092 mmu-mir-7020 mmu-mir-721 mmu-mir-1948 mmu-mir-344g mmu-mir-6907 mmu-mir-344h-2
mmu-mir-7647 mmu-mir-1192 mmu-mir-186 mmu-mir-7118 mmu-mir-1960 mmu-mir-7082 mmu-mir-6371 mmu-mir-19b-1 mmu-mir-331 mmu-mir-6353 mmu-mir-7651 mmu-mir-3473f mmu-mir-6946 mmu-mir-6937 mmu-mir-702 mmu-let-7f-1 mmu-mir-6908 mmu-mir-344-2 mmu-mir-7002 mmu-mir-7036b mmu-mir-92a-1 mmu-mir-200a mmu-mir-6965 mmu-mir-7041 mmu-mir-5046
mmu-mir-32 mmu-mir-6954 mmu-mir-429 mmu-mir-3618 mmu-mir-103-1 mmu-mir-5133 mmu-mir-7060 mmu-mir-3060 mmu-mir-344c mmu-mir-219c mmu-mir-6918 mmu-mir-7674 mmu-mir-700 mmu-mir-6928 mmu-mir-3081 mmu-mir-6993 mmu-mir-7657 mmu-mir-26a-1 mmu-mir-1892 mmu-mir-7019 mmu-mir-301b mmu-mir-1947 mmu-mir-7670 mmu-mir-7024 mmu-mir-6904
mmu-mir-200b mmu-mir-7652 mmu-mir-193b mmu-mir-719 mmu-mir-423 mmu-mir-8094 mmu-mir-6516 mmu-mir-339 mmu-mir-7578 mmu-mir-6975 mmu-mir-6979 mmu-mir-7073 mmu-mir-1950 mmu-mir-698 mmu-mir-125a mmu-mir-7037 mmu-mir-5128 mmu-mir-6964 mmu-mir-7669 mmu-mir-5621 mmu-mir-6971 mmu-mir-6995 mmu-mir-532 mmu-mir-1957a mmu-mir-697
mmu-mir-152 mmu-mir-7682 mmu-mir-25 mmu-mir-7668 mmu-mir-5121 mmu-mir-7003 mmu-mir-664 mmu-mir-6897 mmu-mir-7001 mmu-mir-8103 mmu-mir-188 mmu-mir-6945 mmu-mir-19a mmu-mir-6947 mmu-mir-344h-1 mmu-mir-7053 mmu-mir-20a mmu-mir-6900 mmu-mir-3473a mmu-mir-7664 mmu-mir-130a mmu-mir-5624 mmu-mir-7084 mmu-mir-877 mmu-mir-3091
mmu-mir-671 mmu-mir-7017 mmu-mir-7028 mmu-mir-326 mmu-mir-219b mmu-mir-760 mmu-mir-210 mmu-mir-6951 mmu-mir-3109 mmu-mir-1964 mmu-mir-546 mmu-mir-205 mmu-mir-744 mmu-mir-29c mmu-mir-6992 mmu-mir-7225 mmu-mir-107 mmu-let-7i mmu-mir-1936 mmu-mir-33 mmu-mir-344d-3 mmu-mir-7119 mmu-mir-99b mmu-mir-704 mmu-mir-3084-2
